Set: GOBP_NEGATIVE_REGULATION_OF_MEMBRANE_PROTEIN_ECTODOMAIN_PROTEOLYSIS
Species: Homo sapiens
Database: MSigDB 2026.2.Hs, GO biological process
Description: negative regulation of membrane protein ectodomain proteolysis
Exact source: GO:0051045

Members (7):
- IL10 (interleukin 10)
- PTPN3 (protein tyrosine phosphatase non-receptor type 3)
- ROCK1 (Rho associated coiled-coil containing protein kinase 1)
- TIMP1 (TIMP metallopeptidase inhibitor 1)
- TIMP2 (TIMP metallopeptidase inhibitor 2)
- TIMP3 (TIMP metallopeptidase inhibitor 3)
- TIMP4 (TIMP metallopeptidase inhibitor 4)
